# SUP-T1

Organism: Homo sapiens
Source: Harmonizome dataset GDSC Cell Line Gene Expression Profiles
Set type: cell line
Association: gene-cell line associations by differential expression of gene across cell lines
Measurement: gene expression by microarray

Human T cell lymphoma cell line; established from the pleural effusion of an 8-year-old boy with T-lymphoblastic lymphoma in relapse. (BRENDA Tissue and Enzyme Source Ontology, BTO_0003582)

High expression (374):
PTCRA, NOTCH1, SH3TC1, VIPR2, CYFIP1, TFDP2, ZNF767P, CD1B, RBM14, NXF1, MAL, MVB12B, FGR, CD1E, ZNF137P, CD8A, DGCR8, PITPNM3, CD8B, RAG1, NSUN5, DOLPP1, NOL12, RBM10, TASP1,
SRPK2, DCAF1, OR7E47P, CD1A, PANK4, RBM15, ADA, GPATCH1, TREH, PHC3, SREK1, KLK2, POLR2A, CTDNEP1, SPEN, TBCD, METTL17, RAG2, CHFR, TRAIP, PCBP3, TTK, CASP2, KIF3A, SLCO1A2,
CRYBB3, SLC29A1, SGF29, CFTR, EPHB6, KIF22, UBXN7, CD3G, HDAC4, POLDIP3, U2SURP, SF3A1, LZTFL1, WDR62, YTHDC1, CNPY3, IL4, PAXIP1, LMBR1L, NCR2, QRICH1, SYF2, ELOVL4, TENT2, REPS1,
PTP4A2, CD1C, REPIN1, DHX8, HCFC1, MAU2, DBP, ARL17A, ZAP70, FNBP4, LOC155060, MAML3, USP19, PON1, NRF1, COL19A1, CASP8, MSL2, DDX39A, ZNF224, ATP2A3, ZNF212, CD3E, PDP1, HNRNPK,
ZNF451, SFSWAP, SHQ1, CD7, BYSL, LOC81691, PIP4K2A, HSPA6, PIAS4, EXOSC1, THYN1, DMP1, MDM4, RPP30, CHRNA10, GCNT4, VCPIP1, ATXN3, NAPG, GPR75, SMPD3, SH3GL3, MKI67, NXPE3, H3C2,
POMT1, KHDRBS1, ZNF423, JARID2, PTEN, CRNN, CCND3, IRAK4, PIDD1, ANKRD55, KDM4B, FLT3LG, HNRNPL, NUP188, PHF24, RBM23, EDC4, FAM120C, BRD2, DGKE, GCGR, DDX6, NEIL3, CCR9, SPTA1,
EP300, SSBP2, MTRF1L, CDT1, THOC2, ZNF107, NSUN5P2, AMH, TCF7, TACC3, ZNF345, CEP350, NCAPD3, LEF1, CCDC22, ROR2, TFIP11, ARID1A, PHKG1, TRAT1, SETD1B, WAC, PSPC1, TRIM28, TRPC4AP,
RBM5, SLCO1C1, HINFP, CELF1, CHI3L2, H3C11, LRCH1, VRK3, CCNA2, KLHDC4, SLC25A38, RPUSD2, TSPOAP1, FOXL1, ZCCHC8, ZNF211, CXXC1, CDC20, OR2H2, ZNF174, ING3, ARHGEF7, PLCH2, ROS1, ZNF26,
SRRT, CACNA1E, ARF1P1, CD4, H1-10, TROAP, RRH, GPATCH3, KIF15, PMS2P1, CEP43, NOTCH3, LY6G5C, SLIT1, ZBTB35, CLK4, PTBP1, GTSE1, ZNF426, PDYN, SAFB2, DDX17, ABT1, ARHGAP19, BMS1,
SETD2, SNW1, IP6K2, HSP90AA1, PZP, TSSK2, ZNF236, EVL, B3GAT1, PABPN1, LCK, CD6, SLCO3A1, MCM7, ZNF304, QSER1, CD247, ADAM5, AGAP4, EZH2, DCAF11, FSHB, PCNT, CRP, CEP70,
CD3D, CNOT2, TSC22D4, PRPF19, GNL1, SOX4, FNDC8, SLC14A2, RFX1, SLC35D1, BRD4, KIF2C, GAK, LIG1, PPP4R2, WRAP53, BANP, DDX24, DCTN3, KLK1, NFATC3, ADORA2A, CHD4, POLG, PLCL1,
GTF3C5, ATL2, TARDBP, ABRAXAS2, SFMBT1, STMN1, NUSAP1, RAD54L, PMS2P3, KLHL28, SACM1L, ZNF10, CHD3, EHMT2, CR2, ITK, KAT6A, MEPCE, NOC4L, ARHGAP33, NCAPH2, NT5M, DPF2, ODF2, WBP11,
PYY2, VENTX, KDM6B, ICAM2, TNPO3, LAT, MAZ, ZGPAT, P2RX1, RBM22, HIVEP3, EXOG, RBM28, CYLC1, BRCA2, MRPL2, ARPP21, TMEM11, ACVR2B, KAT8, SSBP3, TIAL1, TRMT2A, PPP2R5D, MYH7B,
PMAIP1, OGN, ANKRD49, ZNF430, PLGLA, CD28, RNASEH2B, GPR45, DDX42, YJU2B, CDK11B, LRAT, BRF2, TRO, PRR11, ZNF44, ANKRD17, MLN, ZFP36L2, PRKCQ, BRD8, ZNF75D, FANCG, KLF12, TTF1,
UPF1, CD300A, RDH16, ANKRD11, FYB1, CCDC81, INTS9, JRK, AQP4, BAZ1B, NKTR, SEC16A, CD5, RALY, SEPTIN6, DBR1, NLGN4X, SIVA1, SMAD5-AS1, RLF, PDE4A, KLF13, FLJ21369, UBASH3A

Low expression (163):
VRK2, BCL7C, SMAD5, ACVR2A, MGST3, PLEC, COA3, VEGFB, CCDC47, GORASP2, BLVRB, FKBP2, UBE2D4, DAD1, ZNF623, RPL26L1, PLXNB2, HLA-DRB1, GOLPH3, ANXA2P2, PYGL, TMEM168, MYO10, ACTA2, LACTB2,
SPATA2, STEAP3, NPTN, CYP51A1, ZNF239, S100A13, ATP10D, DARS2, MAPK13, EXOC1, PVR, TSPAN31, ADCY9, PEA15, CLCC1, CD63, CAPN2, NFE2L2, EDF1, ACVR1, MPST, GNS, ARL1, KCTD3, XBP1,
FLOT1, TJP1, FUCA1, C1GALT1C1, GDE1, VCL, RPS6KA2, TXNDC5, BCL2L2, MRPL40, ASPH, UGDH, PDIA6, SMAD7, BCL3, OSBPL1A, EPS8L1, TMEM132A, RAB11FIP5, SYNJ2BP, AHNAK, SEMA3C, MSH2, ZCCHC14, SLC66A1,
USP46, TST, TSPYL1, BTD, ADIPOR1, CLOCK, ZSCAN9, PLD1, FIG4, SGCE, ZFAND1, ARPC3, TMC7, UBC, MOCOS, SHTN1, THBS3, PDIA3, GSN, KLF9, PPP1R14B, CD58, CRTAP, IFNGR2, ARF4,
JAG1, MRPL17, ZNF180, ARFIP1, ACOT9, PSEN2, KIAA0513, PLS3, JAG2, DSTN, TIMM8A, SLC35D2, SLPI, ATRN, CCPG1, SLC2A8, SNX16, PDE8A, ETFA, TPM4, TMEM51, PEX11A, ADAM9, TBC1D9, ABCA2,
SERINC1, DELE1, CEP170B, GSTA4, NECTIN2, MLPH, TTC12, IFI44, GPX2, HS2ST1, TAF12, CD164, PFKFB2, ACSL3, ADCY6, IFT57, ACOX3, ZSCAN26, B4GALT4, ASCC3, RAB40B, RIN1, ATP1A1, FER1L4, TGFBR3,
SOCS6, GRN, LRRC8E, PTPN13, ZSCAN12, IL1R1, EPN2, NEFL, HEBP2, ELAVL3, AKAP7, F2R, ALDH1A3
